Gene set: abnormal jaw morphology
Species: Mus musculus (genes given as human orthologs)
Database: Harmonizome dataset MPO Gene-Phenotype Associations
Description: any structural anomaly of the bony framework of the mouth where the teeth are held (Mammalian Phenotype Ontology, MP_0000454)
Link: http://www.informatics.jax.org/searches/Phat.cgi?id=MP:0000454
Set type: phenotype
Association: gene-phenotype associations from phenotyping studies of knockout mice
Measurement: association by various assays depending on phenotype

Genes (212):
ACVR2A, ALKBH1, ALX1, AMBN, AMELY, ANKH, AP2B1, APAF1, APC, ARID5B, ARSB, ASXL1, ATMIN, ATR, BAZ1B, BCL11B, BMP5, BMP7, BNC2, BRD4, CACNA1S, CASK, CBFB, CCDC39, CCN2,
CCND1, CDON, CEP290, CHRD, CHST11, CHUK, CNBP, COL11A1, COL1A1, COL27A1, COL2A1, CREBBP, CTNNB1, CTNNBIP1, CTSK, CYP26B1, CYP51A1, DCTN5, DHRS3, DKK1, DLG1, DLX2, DLX5, DLX6, DMP1,
DNAH11, DNAH5, DNAI1, DRC1, DYNC2H1, ECE1, EDN1, EDNRA, EDNRB, EGFR, EGR2, EYA1, FAM20C, FBLN1, FBN1, FGF18, FGF9, FGFR1, FGFR2, FGFR3, FGFRL1, FIGN, FLVCR1, FOXC1, FOXC2,
FOXF2, FOXI3, FUZ, GAD1, GAS1, GJA1, GJB2, GLG1, GLI2, GLI3, GPC3, GRB2, GSC, GTF2IRD1, HAND2, HAT1, HHAT, HOXA3, HRAS, HSPG2, IDUA, IFNG, IFT25, IFT27, IFT57,
IHH, IL10, IL12B, IL4, INHBA, IRF6, ITGB1, JAG2, KAT14, KAT6A, KAT6B, KCNJ2, KDM4B, KLF2, LEF1, LMNA, LPAR4, LRP2, LTBP1, LTBP3, MECP2, MIR140, MKS1, MMP14, MMP2,
MN1, MNT, MSX1, MYH10, NABP2, NDST1, NFIC, NPR2, OSTM1, OTULIN, OTX2, PAK1IP1, PAPPA2, PAX1, PAX6, PAX7, PAX9, PCSK6, PDPK1, PDS5B, PGAP1, PHEX, PITX1, PITX2, PKD1,
PKDCC, POSTN, POU3F3, PRDM16, PRICKLE1, PRKRA, PRRX1, PTCH1, PTH1R, PTHLH, PTK7, RFNG, ROBO1, ROR2, RPGRIP1L, RSPO2, RYK, SATB2, SC5D, SCHIP1, SETD5, SFN, SH3BP2, SH3PXD2B, SHH,
SIRT1, SIX1, SKI, SLC25A21, SLC26A2, SLC27A4, SLC39A13, SMAD2, SMARCA4, SMG1, SMPD3, SOSTDC1, SOX11, SOX9, SPRY4, SUFU, TBX1, TBX15, TCOF1, TFAP2A, TGFB2, TIPARP, TMEM67, TNF, TNFRSF11B,
TP63, TRPS1, TWSG1, VEGFA, WDR19, WNT5A, XYLT1, YBX1, ZEB1, ZIC3, ZIC5, ZMPSTE24
